Organism: Mus musculus
Source: miEAA, TransmiR Transcription factors precursor

microRNAs (3):
- mmu-mir-34a
- mmu-mir-34b
- mmu-mir-34c

microRNA set: Trp63
